# pituitary

Organism: Mus musculus
Source: Enrichr library Mouse Gene Atlas
Set type: genes expressed above or below average in a tissue or tissue sample
Resource: http://biogps.org/downloads/

Genes (294):
1110006E14RIK, 1600023N17Rik, 2310034G01Rik, 2410002F23Rik, 2610306M01Rik, 2810013P06Rik, 2810039B14Rik, 2810414N06Rik, 2900093K20Rik, 3830408C21Rik, 3930402G23Rik, 4632433K11Rik, 4833422C13Rik, 4921504P20Rik, 4930431P19Rik, 4930447C04Rik, 4930579K19Rik, 4933431K14Rik, 5031425E22Rik, 5730403I07Rik, 5730408A14Rik, 5730415C11Rik, 5830454E08Rik, 6330415G19Rik, 6330418B08Rik,
6720483E21Rik, 9530034D02Rik, A030001D20Rik, A230051N06Rik, A330023F24Rik, A330102I10Rik, A430027H14Rik, A430110A21Rik, A930017M01Rik, Abhd18, Adcy6, AI597468, Alkbh1, Ankrd24, Ap3b2, Arfgap1, Arhgap36, Arhgef18, Armcx2, Asb4, Ascl1, Asic1, Asic4, Atat1, AW046457,
AW551984, BB187676, Bbs2, Bbx, BC026600, Bet1l, Blcap, C030048H21Rik, C230076A16Rik, C530005A16Rik, C77370, C85492, Cacna1d, Cbarp, Ccdc157, Ccdc186, Ccdc30, Celsr3, Cfap144, Cga, Chgb, Chic1, Chpf2, Chrd, Chrnb3,
Chst8, Cldn9, Clxn, Col27a1, Copa, Coq8b, Cplane1, Cpq, Creb3l2, Crem, Ctxn3, Dlk1, Dnah9, Dnajb9, Dnase2a, Dpyd, Dpysl2, Drd2, Dus2, Dync2li1, Ears2, Ecel1, Elapor1, Ercc5, Erlec1,
Esm1, Fam120aos, Fam120b, Fam3a, Fbxo3, Ficd, Firre, Fndc10, Fndc3a, Fndc3c1, Fshb, Gbf1, Gh, Ghrhr, Ghsr, Glt8d1, Gm10643, Gm6297, Gm6658, Gmppa, Gnas, Gnb3, Gnptg, Gnrhr, Gosr2,
Gper1, Gpr153, Gpr19, Gtf2ird1, H13, H2bc6, H4c11, Hspa4l, Htatsf1, Ier3ip1, Igdcc3, Igsf1, Ikbip, Ints6l, Invs, Irs4, Jkamp, Kcnh2, Kcnh8, Kcnk2, Kcnmb2, Kcnmb4, Kcnmb4os2, Kcnq1ot1, Klf14,
Klhl7, Lca5l, Lhb, Lhx3, Lin7c, LOC100502979, LOC100503134, LOC100503518, LOC100503626, LOC319689, LOC497255, Ly6h, Mageh1, Map2k7, Mapk1ip1, Mapk8ip1, Marchf9, Mb21d2, Mbd6, Med25, Meg3, Mest, Mia, Minar2, Mirg,
Morc4, Mpdz, Mrap2, Myo15a, Myo1b, Nalcn, Nat1, Nenf, Neurod4, Nktr, Nnat, Nol9, Npr2, Nr4a2, Nudt11, Obsl1, Ogfod3, Pabpc1l, Pam, Pax7, Pcdhgc4, Pcf11, Pcsk1, Pcsk1n, Pcsk6,
Pdcd5-ps, Pde4dip, Peg3, Pex6, Pitx2, Plagl1, Plxna3, Plxnb1, Pomc, Pou1f1, Preb, Prl, Prrc1, Prss28, Prss36, Ptprd, Ptprk, Ptprn2, Qsox2, Rab27a, Rab36, Rabl6, Rapgef3, Rasd1, Resp18,
Rian, Rims2, Rnf32, Rph3al, Saxo6, Scg2, Scg5, Sdk1, Sec22b, Sec24a, Senp8, Sesn1, Sez6l2, Sgce, Six6, Slc37a3, Slc38a10, Snord123, Snx14, Spart, Sphkap, Srrm4, Srsf12, Srxn1, Sstr5,
Stx16, Stx5a, Syt4, Sytl4, Szt2, Tbc1d8b, Tbx19, Tcerg1l, Thyn1, Tmem107, Tmem167b, Tmem86b, Tnpo1, Tom1l2, Trim39, Trim66, Trp53bp1, Trp53i11, Trrap, Tshb, Tspyl2, Tulp3, Tvp23b, Ube4a, Unc45a,
Unc5a, Use1, Vezf1, Wdr19, Wdr6, Whrn, Xpa, Zap70, Zbtb20, Zdbf2, Zdhhc1, Zfp142, Zfp260, Zfp287, Zfp446, Zfp612, Zfp783, Zfp9, Zswim8
